Bos taurus papillomavirus 2: curated Gene Ontology annotations
Source: UniProt-GOA
Evidence codes: IPI physical interaction; ISS sequence or structural similarity

protein binding (molecular function, GO:0005515)
- E5 (E5 protein): enables, IPI with UniProtKB:Q0VC10 (occurs in cytoplasm) PMID:16205631

host cell cytoplasm (cellular component, GO:0030430)
- E4 (Probable protein E4): located in, ISS

host cell nucleus (cellular component, GO:0042025)
- E4: located in, ISS
